anastral spindle assembly
Gallus gallus, Gene Ontology annotations

The aggregation, arrangement and bonding together of a set of components to form the spindle, the array of microtubules and associated molecules that serves to move duplicated chromosomes apart, in the absence of centrosomes. Formation is initiated by the nucleation of microtubules (MTs) in the vicinity of condensed chromatin. MTs then attach to and congress around the chromatin due to activity of microtubule motors. A bipolar spindle is formed by focusing of the terminal ends of the MT array into spindle poles by molecular motors and cross-linking proteins.

Identifier: GO:0055048
Parent terms: is a spindle assembly
Aspect: biological process
Evidence codes: IEA electronic annotation

Genes annotated directly (1):
- NUMA1 (nuclear mitotic apparatus protein 1): involved in, IEA
